Epigenetic regulation by WDR5-containing histone modifying complexes
Homo sapiens, Harmonizome dataset Reactome Pathways 2024

Link: https://reactome.org/PathwayBrowser/#/R-HSA-9917777
Set type: pathway
Association: protein-pathway associations from curated pathways
Measurement: association by literature curation

Genes (135):
ABL1 ACSL1 ACSS3 ADIPOQ AGPAT2 AJUBA AKAP8L ANGPTL4 ASH2L BOD1 BOD1L1 CCNC CD36 CDK5 CDK8 CEBPA CIDEC CREBBP CXXC1 DGAT2 DPY30 DR1 ELOVL5 EP300 FABP4
GPAM GPS2 H2AB1 H2AC14 H2AC18 H2AC20 H2AC4 H2AC6 H2AC7 H2AJ H2AX H2AZ2 H2BC1 H2BC11 H2BC12 H2BC12L H2BC13 H2BC14 H2BC15 H2BC17 H2BC21 H2BC26 H2BC3 H2BC4 H2BC5
H2BC9 H3-3A H3C15 H3C8 H4C1 HCFC1 HCFC2 HDAC3 KANSL1 KANSL2 KANSL3 KAT14 KAT2A KAT2B KAT8 KDM6A KMT2A KMT2B KMT2C KMT2D LIPE LPIN1 LPL MBIP MCRS1
MED1 MED10 MED12 MED13 MED14 MED16 MED17 MED20 MED23 MED24 MED27 MED30 MED31 MED4 MED6 MED7 MEN1 MGLL NCOA1 NCOA2 NCOA3 NCOA4 NCOA6 NCOR1 NCOR2
OGT PAGR1 PAXIP1 PDK4 PEX11A PHF20 PHF20L1 PHLDA1 PLIN1 PLIN2 PLIN4 PNPLA2 PPARG PPARGC1A PPARGC1B PSIP1 RB1 RBBP5 RXRA SCD SCD5 SETD1A SETD1B SGF29 SIRT1
TADA2A TADA3 TASP1 TBL1X TBL1XR1 THRSP WDR5 WDR82 YEATS2 ZZZ3
